Rbbp4 (retinoblastoma binding protein 4, chromatin remodeling factor) (part 2 of 2)
Mus musculus, TFLink, small- and large-scale evidence

Targets, continued:
Sat2 Foxf1 Eya1 Prr13 Ube2v2 Igfbp7 Tbc1d9b Rpl37a Eps15l1 Rhno1 Dmac1 Cimap1c Ubxn2b Tnip2 Pikfyve Atg101 Patl1 Trmt61a Pias2 Mybl2 Etaa1 Glra1 Slc12a6 Gabpa Mitd1
Grhpr Cfap97d1 Anp32e Rasa2 Etv1 Hist1h2ap Gdpgp1 Ddx41 Gfra1 Il2rb Ctdspl Ticrr Mnat1 B4galt1 Cope Cdkn1a Cops9 Sfxn3 Gtf2h1 Auh Tsen34 Ankrd40 Gpat3 Cacna1c Ppil6
Itfg2 Tgif1 Zfyve19 Mrpl9 Fam168a Ripk1 Pycr2 Ube2q2 Marcks Mtif3 Fto Serpinb6a Sf3b4 Camk2g Pik3r3 Wdr82 Pros1 Stil Ipo9 Ube2e1 Rarg Washc2 Azin2 Tars1 Srebf2
Man1a2 Ghitm Gm37988 Dkk2 4933424G06Rik Golim4 Ccdc117 Cklf Cfl1 Wdr7 Nphp4 Epc2 Mroh8 Dusp5 Alkbh4 Foxk2 Nrn1 Mettl5 Peg12 Mtus1 Zfp664 Kbtbd4 Mims1 Tmcc2 Cipc
Pias4 Mpdz Tefm Kdg4 Egln1 Tmem107 Rpf1 Sass6 Mdh1b Bloc1s5 Gbp2 Hnrnpc Kras Ints11 Jdp2 Itgb1 Fam72a Gm26620 Hbs1l Gatb Arpc2 Hnrnpdl Fance Fbxo11 Pabpc4
Usp18 H2ac7 Agl Iglon5 En1 Mtpap Tet2 Mgat4b Pcgf2 Oat Nxf1 Tnks2 Rbm39 Atp5pd Foxj3 Rnf5 Cracr2a C1rl Trpv2 Fbxo25 Npcd Wdr36 Dctd Plag1 Farp1
Cenpa Ttll4 Muc4 Ddx52 Cog4 Pdss1 Ifitm2 Zfp821 Iqce Tagln2 Hdlbp Cep135 Mfap1a Dnajc11 Hnrnph3 Depdc1a Pja2 Fau Jpt1 Skap2 Zfp607b Mycn Slc39a11 Polr3h Arrdc4
Scyl2 Rock1 Foxg1 Ubxn4 Khsrp Lxn Cab39 Rasd1 Dnajc24 Rpl35 Gabarapl1 Rbms1 Ostf1 Mettl18 Zfp407 Ebna1bp2 Ska2 Dscc1 2610021A01Rik Mgme1 Cenpb Abcf2 Farsa Cdc6 Pcyt1a
Upf3a Hmgb1 Capza2 Ubr4 Dnai4 Akt3 Dstn Srpk2 Romo1 Ttc21b Wdr73 Syngr4 Irgm1 Zfp157 Ech1 Btbd10 Cers4 Troap Pinx1 Fanca Grpel2 Thbd Med13l Rcor3 Zfp729a
Pcdh19 Cdc27 Tmed3 Nudcd2 Ndufs3 Ano10 Hlf Skic8 Mras Ppp6c Efcab7 Ndufaf7 Suds3 L3hypdh Pex16 Acot11 Atf7 Zmiz2 Tuba1a Nsun5 Luc7l2 Wapl Ift57 Fbxo17 Mzt2
Snrpd3 Slc1a5 Mrps25 Ndufs7 Nsd2 Rpgr Recql4 Lancl1 Fbxo21 Ppp2r5a Fam171a1 Pcdh1 Slc41a2 Rad54b Git2 Calhm5 Sparcl1 Mrto4 Magi2 Klf5 Icam2 Calr3 Capn10 6430548M08Rik Spring1
Lrguk Dhrs7b Map3k4 Napb Rbm3 Tram2 Purb Qars1 Cep128 Sde2 Dpagt1 Tex30 Ep400 Cerk Exo5 Bcl3 Vhl Mapre2 Ppp2r5d Mfap1b Parn Klhdc2 Oxsr1 Nck1 Gorasp1
Gnpat Brk1 Sec22c Eapp Ubtd2 Zkscan6 Disp2 Mlst8 Mapkbp1 Tpi1 Atl2 Ephb4 Gm10719 Bdh2 Peli3 Map3k11 Slc4a3 Psmd12 4930523C07Rik Tom1l1 Morc4 Rad51b Apol6 Cox16 Dennd2c
Tvp23b Faxdc2 Tmem41b Tmed2 Stx16 Marchf5 Bard1 Camsap2 Tnfsf12 Ndufa3 Zfp940 Chac2 Nck2 Gramd2b Malsu1 Ntpcr Hmx2 Mrpl11 Kdm4c Cnot12 Sh3bp1 Dhx32 Spry1 Arhgap1 Zfr
Psrc1 Lacc1 Fbxo46 Siglecl2 Arhgap10 Nsmce2 Arl6 Slit3 Sema6c Usp10 Phtf2 Faim Tax1bp3 Atp11b Fam120c Kiss1r Mblac1 Swsap1 Zfp277 Pdk1 Gnai2 Dgcr8 Pltp Arid1a Hsd17b8
Proser3 Fgf7 Hps3 Timmdc1 Sgtb Jarid2 S1pr2 Sucla2 Capzb Fam98c Clpb Ralgapa2 Insig2 Cox5b-ps Map1a Slc25a39 Otub2 Wbp4 Ntaq1 Agps Pcgf6 Pigc Lbr Fgfr1 Ccdc88a
C1qtnf6 Cs Pomk Rps6ka2 Ahi1 Dicer1 Tlcd2 Acad12 Spin1 Txnrd2 Pnpo Fam114a1 Cdkl2 Stab2 Klhl20 Tmem123 Med31 Zc3h12a Mmut Mtor Svil Gm527 Ankrd12 Fam219a Chp1
Dnajc4 Marchf2 Wdr70 Ogfod3 Bbc3 Zfp580 Gatad2a Zfp629 Kyat1 Isca1 Zfp91 Cd274 Zfp119b Zfhx3 Homer1 Adra1b Glt8d1 Tmem64 S100a11 Gpsm1 Ift27 Wdr55 Zbtb7b Mtfr2 Gatd3a
Ccdc136 Zbtb10 Rbms2 Mef2c Hikeshi Scyl3 Sap30l Mrps5 Selenot Rex1bd Brox Fzd2 Ssu72 Shcbp1 Virma Itsn1 Atp5mg Map7d1 Ppic Gna12 Csk Xpa Lsm5 Pced1a Actr3
Arhgap27 Slc43a1 Ddit3 Nsrp1 Thoc7 Rad18 Lancl3 Pnpla8 Flot2 Tmem260 Strn3 Slc10a7 Gria1 Sf3b1 Alg6 Suv39h1 Dazap1 Snip1 Ate1 Pdss2 Zpr1 Usf2 H2ac18 Ift122 Wiz
Pigp Rnmt Rpl36 Mxd3 Sec11c Ubxn7 Incenp Acly Rpl26 Trafd1 Pum1 Zfp788 Man1a Ubox5 Nsl1 Srf Chmp5 Sarnp Ugt1a6a Apaf1 Pard6a H1f5 Col18a1 Teddm2 Whrn
Paqr8 Nemp2 Uqcrc1 Wdr45b Kirrel3 Aldh9a1 Gpam Dhtkd1 Nrf1 Atp6v1g2 Abraxas1 Aurka Col4a5 Stk40 Pfkm Col16a1 Tbck Myo1b Dip2c Cstdc2 Npr2 Gcc2 Gm7008 Tmem175 Depp1
Pold2 Narf Klf3 Rnf185 Gabarapl2 Mepce Pla2g15 Zfp655 Ppfia3 Chchd7 Ppp1r3d Ccdc59 Ciao3 Ptpn23 Dennd4b Hps5 Slc29a1 Baz2a Cpap Ndufc1 Flot1 Osbpl9 Pdxp Atp6v1d Rad1
Adgra2 Mettl26 Sh3bgrl2 Vasp Ddx10 Kdm7a Foxo1 Eif5a Tusc3 Ambra1 Adat1 Ctbp2 Faah Abca7 Prkar2a BC034090 Adgre5 Rnf7 Vps39 Kctd5 Armc8 Ldaf1 Surf6 Mgp Snrnp70
Gtpbp1 Nr2c1 Rnaseh2c Elavl1 Xylt2 Rasl11a Pxk Osmr Ino80d Fchsd2 Siral2 Deptor Abcb7 Hs6st2 Smurf1 Aak1 Ect2 Trim3 Pcbp3 Radil Snx1 Cpne1 Clcn5 Cherp Xpnpep2
Ccng2 Mideas BC024978 Ss18l2 Polr3d Cc2d1a Ptprk Lrrc42 Hp1bp3 Map2k5 Sapcd2 B4galnt1 Psmd9 Mcm10 Ctr9 Kctd2 Il1r1 Acvr1b Lgalsl Ulbp1 Krr1 Pemt Zfyve16 Elf4 Cdc14a
Ccdc17 Apba3 Chst3 Steap3 Arnt Vamp3 Ccdc174 Sumf1 Zfp1 Ccl25 Fbxw7 Scarb1 Elmo2 Snx6 Alg13 Angpt1 Cwc22 Alyref Ddx23 Add1 Ykt6 Smg6 Vkorc1 Mrps27 Rab6a
Scrt1 Efhd2 Ints3 Mrpl41 Ddx31 Prpsap1 Kif14 Zswim8 Grb10 Nf2 Dand5 Six1 Epn2 Def8 Nubp1 Kif13b Cdca3 Gbp4 Cul5 Eef1d Cirbp Mtmr4 Sar1b Prpf40a Copz1
Osgin2 Sgsm2 Msl3 Dnajc1 Atp5mf Runx2 Urod Cdk2ap1 Pan2 Rad51d Mettl15 Msln Tor1aip1 Lrrc56 2610008E11Rik Stx18 Gpx4 Neil3 Adss2 N4bp2l2 Plekhf1 Chrnb1 Ktn1 Imp4 Rsph3a
Hdhd2 R3hcc1l Ndufs2 Wasf1 Dph1 Cfap299 Sack1a Trps1 Tmem40 Vps35 Mtmr12 Rpusd2 Aff1 Pnrc1 Gabpb2 Kdm1a Gtf2a2 Wdr18 Ppm1l Arel1 Gpx8 Tmem198 Cd320 Mpz Ppp4c
Ccnd2 Mrpl13 Smo Mtcl1 Eed Mettl13 Eri1 Rnf157 Cfap298 Bri3bp Mef2a Smim33 Nfx1 Dcaf10 Septin9 Krtcap2 Lrrc74b Zbtb22 Med4 Dnajb2 Zfp949 Efnb2 Emc10 Hacd2 Slc25a40
Ggt5 Stau2 Trib1 Pde4b Mex3b Slc35a3 Hoxa3 Suco Ttf2 Dnajc5 Fam110b Ltn1 Fastkd5 B4galt2 Dnajc17 Kif11 Gmeb2 Gm20431 Peds1 Lyrm7 Ero1b Pkp3 Setd3 Zfp882 Ints9
Flrt3 Rhebl1 Eid2 Cdc42se1 Sgo1 Xrra1 Ckap4 Rpl7l1 Slc15a3 Gars1 Cptp Kif15 Supt3 Fgf18 Steap2 Gm26965 Rnf34 Ctns Znhit3 Clec2d Cox5b Slc49a4 H2ac23 Mtmr6 Gm21981
Fbxl14 Pwwp3a Tpx2 Qdpr Il1rap Rere Mtmr14 Exosc8 Mtmr10 Odad4 Nt5c3 Wrnip1 Cnot1 Slc35a1 Ppp2r5e Ero1a Rnft2 Arl16 Phf21a B4galt3 Coq8a Herpud2 Anapc11 Col4a2 Csnk1d
Fanci Cd276 Polr2g Kbtbd3 Wdr1 Zfp827 Aars1 Thyn1 Bcl6 Gadd45g Usp37 Chtf18 Fst Gosr2 Adcy1 Rida Ncstn Cdca5 P4ha2 Dpp8 Cemip2 Acat3 Ipp Tmem231 Derl1
Bend6 Afmid Tmem14a Pard6g Adamtsl5 Tsga10 Morn4 Adar Pym1 Gm5447 Rab14 Trim23 Hnrnpul1 Ap4e1 Mospd1 Cul4b Rybp Ereg Otos Nagpa S100a6 2310057M21Rik Rasa4 Dut Nfkbie
Arpc3 Lfng Aurkaip1 Psmg3 Fbxo33 Nme2 Nr4a2 Nuak1 Cpsf3 Cog2 Rps14 Ranbp2 Asnsd1 Nme7 Sqle Plcb1 Slc20a1 Ebag9 Adamtsl4 Galk2 Ift46 Tfap4 Myocd Fbxo5 Tgfb1
Slx4ip Utp20 Snx11 Acads Trim37 Ssbp4 Mbnl2 Ado Hoxc11 Zfand4 Acsl3 Abi1 Rexo4 Lsm3 Ywhae Cry1 Ncam1 Napa Pus1 Sfswap Cpa4 B230307C23Rik Sh3glb1 Vmn1r4 Trub1
Rbm6 Dpysl4 Dag1 Rabgap1l Ccnb2 Ints13 Chfr Pmvk Sec22a Il4ra Fbxw4 Arl3 Echs1 Mat2b Pnisr Tbc1d15 Cdc42bpb Tspan4 Ears2 Myl12a Tbl3 Phpt1 Rbm33 Pdk4 Map2k1
Inava Zbtb7a 1810062G17Rik Mospd2 Foxj1 Ptgs2 Dnaaf10 Zmym1 Cgrrf1 Mrpl44 Adora2b Rnf14 Nsf Lpin3 Shox2 Abcb1b Terf1 Irf1 Ube2g2 Erp44 Gsto2 Ogfr Ggt7 Pafah1b3 Agt
Xdh Prdx3 Cdr2 Naa25 Rab11fip2 Trex1 Hmga2 Pacsin2 Tln1 Zfp777 Zfp90 Hsf2 Mief2 Gnpda2 Kiaa0895 Slc23a2 Setd2 Nr2c2 P2rx3 Coxfa4 Exosc1 Fhip2a Plpp5 Polr2a Prrx2
Spata17 Styk1 Fam20b Tmem94 Mrps33 Cdk14 Pfn1 Tcta Sec61a1 Sat1 Fkbp2 Lbp Trappc9 Tcf25 Gabbr1 Klhl10 Rab7 Erlin2 Net1 Tbc1d2 Oxnad1 Ppp1r8 Pbrm1 Gm5464 Ptgfr
Mknk1 Rab32 Esf1 Abhd14b Sra1 Ccndbp1 Laptm4a Relch Dlk1 Wsb1 Rusf1 Fancd2 Eepd1 Mylip Lama4 Akt1 Dhx29 Stk25 Ppt1 Wdr90 Parp4 Smg7 Nhlrc2 Gata3 Ppdpf
Slc35e2 Nrip1 Zfp219 Cfap410 Rhot2 Ccdc126 Krt14 Ttc9c Kansl3 Cetn4 Mxi1 Fbxo7 Prdx6 Rmp64 Fnbp4 Ahsa2 Zfp74 Synrg Cib1 Ccdc6 Ep300 Mpst Macroh2a1 Mafa Dynlt1
Rnf24 Mcc Zfand2a Ncoa1 Atad2b Etv6 Cdk1 Wdr77 Pura Cfap20 Lrp12 Lamtor3 Zscan2 Mrpl22 Zmynd19 Rhbdf1 Dcaf7 Ocrl Vmp1 Srsf2 Tspan14 Kif1b Dclre1a Polr1d Erbb3
Pals2 Mmaa Plekhh3 Wipf1 Aifm1 Ccnd3 Gng10 H1f0 Nif3l1 Cdc73 Ahdc1 Tbc1d20 Acat2 Fam222b Dcaf6 Fbxo34 Dpysl2 Npm3 Cux1 Rpusd1 Cdca8 Mrpl28 AI987944 Top3b Chd6
Fbxl9 Slc25a36 Ash1l Tbk1 Rpp30 Ahcyl2 Wdfy3 Stau1 Edem1 Ran Nwd1 Pias3 Med22 Ndc1 Uqcrh Pot1b Nufip1 Arhgap35 Tmem121 Dlg4 Pla2g12a Zfp518a Fnbp1 Ints12 Ubap2
Scmh1 Slc41a1 Tysnd1 Maoa Iqcb1 Gnb2 Depdc1b Gm10840 Keap1 Mrpl17 Aldh3a2 Fignl1 Ambp Alg14 Cilk1 Vwde Telo2 Acsf2 Acer3 Cdk8 Nup54 Atp2a2 Rsbn1 Map2k4 Git1
Lin7c Ints10 Zfp426 Cotl1 Spice1 Tmem53 Zbtb14 Septin2 Haus2 Rev1 Dusp3 Zfp558 Ehd1 Stx11 Ccdc77 Zfp639 Sel1l Lrrc24 Aunip Gm9903 Syngap1 Zfp384 Ranbp1 Exosc7 Ptrhd1
Grk2 Wwtr1 Camkk1 Rchy1 Ly6e Gpatch2 Csnk1g3 Glce Atr Epc1 Zfp395 Mrpl52 Arhgap11a Slc39a6 Pheta2 Ankrd50 Ttc41 Ptges Rest Tram1 Tnrc6b Eme1 Edc4 Sf3a3 Tdp2
Ncoa2 H1f3 Dpp3 Apex1 Shld1 Ube2j2 Med15 Saal1 Zfp51 Usp48 1810010H24Rik Zcchc2 Trmt5 Dnajc18 Mrpl10 Mki67 Astl Cenpk Helq Zcchc24 Nbeal2 Tyw1 Pde7a Slc67a2 Setd7
Pbx3 Ankrd13c Kif26b Cnksr3 Spty2d1 Ca13 Eml3 Rnd3 Msl2 Lhx9 Inpp1 Champ1 Myo5a Fgfr2 Snx19 Ccn1 Spata24 Per1 Azi2 Ndufs1 Garin1b Epm2a Vps28 Mrps10 Naa40
Zbtb18 Ptges3l Hus1 Sirt4 Nr6a1 Jmjd1c Proser1 Snhg16 Thada Polr3b Dguok Gm10964 Arhgap28 Rcl1 Clec16a Lancl2 Uap1l1 Invs Lgmn Mindy3 Ercc2 Arhgap29 Haus1 Ugdh Cracd
Haus8 Ptpra Zfp609 Ddx39b Fbxo9 Gpalpp1 Vamp2 Wwc2 6430550D23Rik Vezt Aip Zfp68 Gpatch1 Elovl1 Mapk1ip1l Dop1b Atp5pf Stk38 Srsf3 Huwe1 Utp4 Cdiptos Usf1 Rpl7a Rnf168
Rictor Nnt Gm9949 Sp1 Slc11a2 Slc36a4 Slc15a5 Rrn3 Xbp1 Cox4i1 Jmjd6 Kif20a Inhca Rap1gds1 Atxn7l1 Gab2 Tmbim4 Fam76b Arhgef10l Lrrc40 Ubxn2a Serinc1 Exosc5 Rrm2b Meis1
Ppp1r18 Eif2s3x Ago1 Cenpw Kansl1 Rnf31 Kpna6 Ube2d2a Gm12728 Dnajc13 Acyp1 Tcte2 Ttc39b Fig4 Ikzf5 Zdhhc2 D630045J12Rik Sf3b2 Rbp2 Ap3s2 Syde1 Vopp1 Loxl4 Cwc27 Tas1r1
Msi2 Kif18a Rtn4 Zdhhc17 Mrpl18 Neurl2 Lmnb2 Zbtb25 Rbm45 Mrps21 Hes1 Tmem70 Tmem266 Arnt2 Ift74 Tnks Naa20 Zfp449 Supt4a Mlycd Gkap1 Il6st Sclt1 Abhd12 Sos1
Tmem141 Traf6 Prc1 Ddias Rbks Timm9 Nfkb1 Eif1 Klhl15 Mcoln1 Mmp9 Septin11 Ncdn Cops4 Tcf4 H6pd Eif2b3 Smg1 Epha2 Uggt2 Klf4 Gm16253 Retsat Tap2 Itprip
D2hgdh Prkca Oxr1 Med20 Fancf Grn Agbl5 Eif4e Ppp1r9b Vps25 Mettl6 Abca3 Usp25 Nfatc2 Hoxa7 Ube2n Igtp Chmp4b Megf8 Armc6 Tmem243 Gpatch8 Diaph1 Slc39a9 Tmem169
Cisd2 Avl9 Pigo Spc24 Ext1 Mettl9 Tsc22d3 Antkmt Cmtm7 Trmo Insr Ctdspl2 Klhl17 Zdhhc6 Dusp12 Unc5b Sptbn1 Flcn Vac14 Nktr Socs2 Dzank1 Serpine1 Crebrf Agfg1
Lipt1 Tirap Zfp266 Mplkip Ankrd16 Snx29 Runx1t1 Naa50 Mro Alkbh3 Hsp90ab1 Zfp36l2 Gm5468 Fam32a Exo1 Snapc1 Airim Knop1 Mid1 Dtwd2 Tm7sf3 Cmc1 Swt1 Atp5f1a Atad2
Itgbl1 Tyw5 Synj2 Cr1l Lman2l Pigf Suclg1 Flvcr1 Ier3ip1 Rab12 Tmem116 Btf3 Rogdi Spcs2 Zfp251 Pcid2 Coxfa4l3 Gcn1 Kctd10 Rmi1 Pbdc1 Phc2 Fblim1 Aar2 Slc22a15
Oser1 Tma16 Zfpm2 Recql Cand2 Rhbdd2 Atp5mc2 Herc1 Rmnd5a Taf10 Maged1 Gstcd Gnpda1 Vipas39 Rad51 Dpcd Plcxd2 Kctd20 Gls Pfas Ncbp2 Cox7a2 Pbld1 Ppih Tpst2
Nup188 Nprl3 Casp4 Slc9a8 Gramd4 Tmem248 Csgalnact1 Calr Cmtr2 Tex14 Mphosph6 Sord Soat1 Ccdc28a Gmfb Ezr Snai2 Macrod1 Ctif Fis1 Dalrd3 Scai Cep83 Klhl23 Ppfibp1
Prr14 Trappc3 Lmf1 Prune1 Gtf2i Pmepa1 Cited2 Ark2n Rgs19 Atp7b Ypel3 Pop5 Slc66a2 Inpp5k Timm21 Dapp1 Bnip1 Hnrnpa3 Ankfy1 Fam193a Zfp846 Slc38a6 Snx8 Plscr1 Rps18
Paxip1 Eef1akmt1 Cript Trappc10 Tet3 Tspan3 Poc1a Kcnab1 P2rx6 Stk36 Cast Rilpl2 Vti1a Shb Epha4 Serhl Slc50a1 Pigx Rtf2 Smyd5 Melk Psma6 Trappc8 Rad54l2 Tob1
Fbf1 Stim1 Nkiras1 Wnk1 Spx Orc1 Glud1 Gsdmd Tanc1 Trp53bp1 Nop53 Trap1 Mrps14 Eif2s1 Stard6 Tmem135 Arhgap22 Rps6ka3 Krt86 Crybg1 Aida Snx16 Rnft1 Hadh Hyls1
Haus5 Limk1 Pdzd7 Brat1 Prdm15 Zranb3 Nabp2 Gtpbp2 Mdc1 Papss1 Zranb2 Zkscan8 Gm10549 Hars2 Trip4 Top2a Tars2 Pwwp2a Plxna2 Ccn2 Cetn3 Ctcf Mov10 Dph5 Trim25
Gtpbp3 Mtres1 Meaf6 Ctc1 Mettl21a Ttc33 Spata6 Poll Chd3 Gm28047 Rrp1b Slc6a21 Cul2 Slc25a23 Casp2 Katna1 Mcm3 Cd44 Jtb Akap7 Dnttip2 Fstl1 St6galnac6 Fv1 Rsrp1
Ckap2l Arhgef40 Gnpnat1 Ankrd13a Atp13a1 Neil1 Fut10 Cep19 Prps1l3 Dnmt1 Fbxo32 Rassf1 St3gal2 Hmmr Cct8 Dusp11 Ccl9 2410002F23Rik Pdp1 Trim21 Gpc4 Thumpd3 Smg9 Stmn1 Ndufaf4
Mturn Slc36a2 Cda Secisbp2 Zc3h7a Dock8 Suclg2 Xiap Pcdh18 Clstn1 Lgals8 Mfsd11 Nfatc2ip Nmnat2 Slc7a2 Selenoi Cep55 Cdh2 Uap1 Ulk2 Eaf2 Slc30a5 Stox1 Capn1 Nrdc
Atg9a Kansl1l Mrpl58 Sec14l1 Plcb4 Mrfap1 Gabrb1 Gmcl1 Thap2 Rack1 Tmem43 Cep250 Dlgap5 Slc9d1 Zfp708 Cryzl1 Msh5 Ccnb1 Tmem258 Reps1 Spast Cdt1 U2af1 Rnf167 Rnf220
Olfml3 Mtmr9 Prkab2 Cdip1 Ensa Plin4 Ccdc146 Il13ra1 Myh10 Mgat5 Dtwd1 Ptcd1 Ndel1 Irx5 Snx9 Fnbp1l Pgbd5 Rps27l Kat6b Sphk1 Dlk2 Ddrgk1 Lrrc75a Hnrnph2 Rbis
Dhx30 Pgls Mroh7 Ahsa1 Borcs6 Ptp4a1 Lactb Rbm27 Meak7 Micos13 Tpmt Gde1 Ubr2 Acbd4 Ankrd26 Zfp260 Cpsf2 Ror2 Stip1 Gsdme Gtf2h4 Rusc2 Arhgef1 Tmem222 Kin
Tradd Nudt5 Ndufaf3 Slc27a4 Tor2a Nudt8 Arf1 Aldh1l1 Ppp1cc Zwilch Kctd17 Psmc3 Cers2 Trmt2a Rcc2 Rbm4 Hoxa1 Ndfip2 Atp5mc1 Anln Qpctl Rpl18a Stard9 Kcna7 Ogfod2
Ubxn6 Mapkap1 Ddb1 Slc25a22 Ago4 Jak3 Vgll3 Neu2 Hspa13 Svbp Napepld Dnajb5 Zc3h6 D5Ertd579e Max Cit Shq1 Ogg1 Tbccd1 Cyp2j6 Adam12 Ano6 Ube2z Prelid1 Vcf1
Dido1 Gm37240 Heca Slc25a13 Fan1 Pop7 Ehd3 Fam133b Nkap Tarbp2 Slc52a2 Cnot2 Cxxc1 Atp10a Gins1 Nxpe3 Bclaf3 Snn Eif3e Trim45 Ptch1 Srp19 Eeig1 Gm28043 Ppp1r2
Zmym5 Rpia Ucp2 Map3k7cl Pgm2l1 Lars2 Slc4a2 Cav2 Orc6 Kctd18 Tacc3 Serinc3 Adnp Katnip Spink10 Sugp2 Trrap Gla Pithd1 Timcc Cks2 Ascc1 Endov Dnaaf5 Sfi1
Twf2 Bhlhe40 Topbp1 Gps2 Slpi Zfp692 Dtd2 Zfyve9 Prmt3 Hmgb2 Amot Stk24 Tle6 Tnfrsf1a Abhd11 Lamtor2 Slc35e1 Btaf1 Ttc21a Adamts7 Hexim1 Plagl1 Cmc2 Tsfm Usp28
Brinp1 Inpp5f Mtx1 Ttc8 Acbd3 Aph1a Vps41 E2f2 Csrp2 Api5 Ing4 Cmas Tmem268 Pex26 Nme4 Nup37 Inpp5e Polr3a Hip1r Tex48 Disp1 Hepacam2 Satb2 Eif2b1 Psenen
Tbl2 Kmt5b Mrm1 Unc119b Med12 Rad54l Por Pmpcb Vrk1 Brf1 Agpat4 Pskh1 Bnc2 Nek2 Tulp4 Trappc6b Tmem167 Slc25a42 Gch1 Tpst1 Pkd1 Mettl3 Pole Spns1 Casd1
Zbtb26 Rabep2 Gsap Snrpa Clint1 Lox Rbms3 Ptges3 Zfp280d Ro60 Dynlt2b Hk1 Fosl2 Taok3 Bicdl1 Ctnnb1 Lyrm9 Brd7 R3hdm2 Efemp2 Sirpa Stam Sec23ip Tmcc1 2210016L21Rik
Apobec3 Cdc123 Ppie Syvn1 Erg28 9130213A22Rik Pdcd7 Mrps16 Bloc1s3 Fdx1 Add3 Scamp3 Nsmf Akap9 Atp6v1h Cdkn2aip Prxl2c Fech Mrps12 Ndufa6 Neu3 Chaf1b Zkscan16 Acaca Gtf2h3
Fam204a Etfrf1 Tmem192 Smdt1 Foxk1 Arhgap24 Ccdc191 Insyn1 Wbp11 Ttc19 Kif21a Sirt1 Kirrel1 Dcun1d4 Mmab Stx7 Cep295 Cavin4 Arhgef2 Pwwp2b Abl1 Atg16l2 E2f8 Batf2 Mea1
Snx13 Arhgap44 Snd1 Rreb1 Ppp1r15a Btrc Ing1 Smpd4 Ipo13 Helz2 Hacd1 Mia3 Nrbf2 Pop1 Dnal4 Pdcd2 C2cd5 Phldb2 Spmip7 Map3k20 Nacc1 Flt3l Anapc2 Diablo Phf23
Supt6 Snap29 Rubcnl Stk3 Ypel5 Rexo5 Slc39a13 Taf1b Smim12 Ube2e2 Fancg Magi1 Cuedc1 Sertad4 Mrgprf Med6 Tut4 Dctn4 Kiz Neu1 Rwdd3 Tgfb2 H2ac8 Npat Rmnd5b
Tmem109 Polr2l Hmbox1 Haus3 Glis2 Psmc2 Il17rc Flywch1 Strbp Skil Nacc2 Ewsr1 Sh3gl1 Idua Nap1l1 Dse Chaf1a Ddx18 Marcksl1 Entpd6 Ogfod1 Crbn Nsmaf Nme1 Plbd2
Gtf3c3 Slc25a51 Srgap2 Pip4k2a Lsm2 Agbl3 Ubald2 Odr4 Rnf103 Sys1 Nufip2 Zfp938 Cse1l Idh2 Bid Ak5 Atpaf1 Pdcd5 Sec24a F3 Rap2a Eif2ak3 Rpl22 Pts Katnal1
Ttll11 Gm5444 Dctn3 Wdr37 Zkscan3 AA474408 Zhx3 Pdgfc Daxx Ncbp1 Nt5dc3 Pcdhb8 Slc1a3 Mb21d2 Rapgef6 Impa2 Htra2 Usp32 Dhx15 Zdhhc3 Lgals3bp Cyb5r4 Ptbp1 Polr1b Slc4a1
Ptpn14 Pex12 Fank1 Miga2 Rpl23a Brd8 Nsmce1 Zswim9 Gli1 Tbx3 Rsrc2 Eps8 Gm20661 Fxr1 Prps1 Msh2 Kmt5a Bptf Ankzf1 Tfeb Rasgrp3 Rsl24d1 Abt1 Opn3 Mrpl37
Ilf3 Abhd16a Zbtb9 Ddx55 Polr2k Atmin Rpl3 Dpy19l4 Uqcc5 Garem2 Anapc15 Brme1 Cdc42ep4 Frat2 Klhl29 Psmd3 Rev3l Nedd4 Rnaseh2b Serpini1 Gle1 Gmppa Adarb1 Dmxl2 Ndufb7
Tsc22d1 Nfe2l1 Rexo1 Trp53bp2 Cx3cl1 Adrm1 Prdm4 Hras Zmym6 Morn2 Abhd17b Gnaq Spcs1 Dynlrb1 Gen1 Gpr85 Psmb7 Stat3 Nab2 Stx6 Adipor2 Zfp871 Mtpn Commd2 Fyn
Prkag1 Arl2 Zfp11 Cab39l Cog8 Psmg1 Ttll12 Get4 Wdr31 Rbl1 Ift56 Ppib Smu1 Klhdc10 Serbp1 Prdm5 Acot7 Ninj2 Ssbp3 Tfrc Asxl2 Zzz3 Tle1 Glt8d2 Prdx1
Fnip2 Qtman Ovca2 Vps16 Nt5m Mesd Mtbp Spred2 Alg5 Mrpl57 Cog7 Tspan11 Tmem217 Bbs5 Tspyl1 Eef1g Exosc4 Lrrc41 Tmem143 Bcl7c Thoc6 Ptn Septin5 Plpp2 Clcn3
Zfp354a Pum2 Snx7 Bbx Ctsb Noc2l Nipsnap1 Ankrd52 Akr1b1 Mecom Hrob Usp21 Mrpl39 Ribc1 Fbxo6 Tsr3 Pold1 St3gal4 Ppp1r9a Dcaf1 Gpbp1l1 Cip2a Vdr Bsg Cnih4
Zfp994 Birc2 Lig1 Oxld1 Mlxip Inip Lnpk Acadl Srrd Rint1 Atp5pb Nusap1 Lrrc27 Zfp658 Ttf1 Cops2 Cacng2 Gm27021 Caprin1 Srsf9 Zbtb45 Ap1g1 Gadd45b Agtrap Gfm1
Tmem186 H2ac11 1700001O22Rik Slc39a1 Gdf9 Cd164 Dipk1a Eif1ad Dync2li1 Eif2a Tm9sf1 Mcph1 Calm3 Gata2 Tubgcp2 Rbm43 Wwc1 Calm2 Zmym4 Ttc1 Mlf2 Epo Anxa5 Gm28036 Hacd3
Mcur1 Gm29394 Actb Raver1 Atp2c1 Ndufa1 Gm11627 Epg5 Spag7 Ptpdc1 Nceh1 Pspc1 Ercc3 Pdcd10 Hip1 Ttc27 Myh9 Antxr2 Cep192 Cd80 Enox1 Nme6 Fcho2 Cfap119 Arrdc1
Eif3g Rpl34 Trmt11 Abca5 Parpbp Kifap3 Sun2 Selenow Chtf8 Lmtk2 Cmss1 Rhobtb3 Rragc Anapc4 Lrrc57 Garre1 Pald1 Asb1 Ak1 Dync1i2 Utp25 Mtarc1 Mydgf Nadk Dcaf12
Kdm3b Prr3 Ccdc171 Cpt1a Pitpnm2 Ago2 F8 Mapk6 Iqch Zfp579 Cep57 Snx25 Fam131b Spart Cep131 Dnajb6 Chpf Snapc2 Zfp503 Ppme1 Mindy2 Zfp786 Pten Triobp Iba57
Ung Haus6 Col8a1 Gsk3a Apip Dusp7 Fam43a Sh2d6 Vrk2 C1galt1 Rdh14 Trim11 Hdhd3 Bbs12 Nup153 Dnajc19 Khdc4 Ldah Usp47 Cpsf7 Snrnp25 Cacna1g Myg1 Tmem42 Plekhg3
Exoc5 Plekhj1 Mafk Nifk Atf7ip2 Rpl27 Lbh Tmem270 Bmpr2 Casp9 Grsf1 Rpap3 Cdv3 Rbpj Dnmt3b Pdcl3 Dclk2 Ermp1 Bivm Stk4 Arhgap39 Ocel1 Opa1 Tyms Camk1
Mrpl33 Niban2 Nop16 Kxd1 Llph Zfp281 Suz12 Cnot11 Mbtd1 Ccdc86 Eno1 Zmym2 Hectd1 Ivns1abp Litaf Rufy4 Dph3 Ccdc18 Metrn Pus7l Nuf2 Tgfbrap1 Ftl1 Gclc Larp7
C2cd3 Agap1 Naa60 Vegfb Dnajc9 Tnpo3 Rpl7 Ppa1 Grwd1 Snx15 Snrpa1 Tcaf2 Kitl Cdc42bpa Plpp1 Fam91a1 Ppp5c Mfap3l Zcrb1 Ssrp1 H2ac22 Itgb1bp1 Gpr155 Ankle1 Fbxo42
Thg1l Wdfy1 Ankrd46 Mmp2 Ficd Pdzd11 Phip Pgd Ldhb Hoxa4 Fh1 Phospho2 Kars1 Phlpp2 Eif3i Arhgef39 Hdgf Rpusd4 Atn1 Hmgxb3 Ppp1r12c Orm1 Zc3h8 Paics Trappc6a
Rnf146 Cep44 Dbndd2 Mrpl14 Tbc1d4 Adgra3 Commd5 Lrba Qrich1 Siva1 Nudt2 Vcpkmt Ppp3ca Wtap Espl1 Tubgcp5 Dip2a Erlec1 Arfgef1 Zbtb37 Cdk2 Tuba1b Hars1 Ppm1a Tsc22d4
H2ac4 Zfp365 Ggn Dda1 Nkapd1 Pofut4 Atf6b Myo1e Alms1 Cdk17 Gpn3 Gyg1 Apol7a Anapc1 Cbr2 Bcl2l13 Atxn7l2 Rrp8 Mier1 Kcp Mtdh Chst2 Noc3l Cpeb2 Hectd2
Efcab9 Hpcal1 Pate2 Vps37a Faap20 Erh Caskin2 Gpr84 Pcnx3 Nat10 Galnt10 Sbno1 Dnai1 Eef1a1 Mvb12b Usp36 Smc6 Ticam1 Ak3 Mical2 Trabd Hexim2 Plgrkt Ptp4a2 Ppp6r1
Mrps9 Ddr1 Bms1 Tsg101 Nup85 Rnd2 Oip5 Man2b2 Heatr1 B4galt7 Sarm1 Zfc3h1 Zfp148 Dock7 Iqsec1 Tox4 Trp53inp1 Senp8 Poc1b Fcor Cdin1 Pxylp1 Rcan3 Col5a1 Acd
Tfdp1 Hic2 Prr12 Ndufc2 Ttc39d Zfp868 Akap13 Mtcp1 Zeb2 Vars1 Dnajb4 Gins4 Pik3ip1 Bcl2 Pstk Ikbkb Ccdc107 Zbtb24 Rangap1 Fbxl20 Gmip Rnf187 Rnf170 Dnmt3a Prdm11
Zfp712 Ormdl2 Cbx8 Iftap Mapkapk2 Opa3 Cnot7 Zfp945 Rapgef2 Zcchc3 Rhou Acox3 Ndc80 Axl Cmtm6 Uba5 Rad17 Eif4e2 Pcna Zmpste24 Rgs9bp Uba6 Atl1 Tmem170 Smim26
Srp68 Hagh Pgp Gm20517 Wdr5 Med24 Peli1 Dhx38 Med14 Gm4861 Stag2 Pcnp Septin8 Bend3 Exosc2 Smc3 Atxn10 Kdm5b Naf1 Ptpa Tgfb1i1 Pank2 Mettl25b Zfp276 Agrn
Sp2 Ddx27 Tpm3 Lrrcc1 Foxn3 Actn1 Paqr3 Ralgapa1 Brip1 Tasor2 Tmem126a Rad9b Prmt2 Evi5 Itga2b Hmgcs1 Ube2v1 Lpcat1 Ikzf2 Angpt4 Selenom Ppp2r3d Hyal3 Atrn Abcc4
Pet117 Dlgap4 Esco2 Tpk1 Rb1 Taf1c Tsr1 Snupn Arl8a Rbx1 Alg12 Trabd2b Tfdp2 Gm21992 Akap17b Nek11 Nbr1 Homer3 Asb7 Cdkn3 Gm29427 Gm42674 Xpo7 Osbpl3 Heatr6
Zfp618 Zfp410 Tmem59 Zdhhc14 Eif3m Wbp1 Thap4 Lrrc14 Crtc3 Gnl2 Ptbp3 Saraf Tti1 Sephs2 B9d1 Klhl28 Dus2 Coa4 Cnn3 Rprd2 Efnb1 Dnm1l Gm21974 Tenm4 Gart
Rcor2 Cltc Spata2 Cage1 Usp30 Gatc Znhit6 Aagab Gpr108 Dyrk3 Kif23 Nectin1 Slbp Knstrn Fgfbp1 Scaf8 Mcat Mrps11 C3 Dcun1d5 Jmjd4 Wipf2 Sec24d Cd68 Kmo
Gpr180 Med17 Usp31 Zbtb40 Pno1 Zbtb44 Psme2 Zfp341 Raf1 Zfp707 Sfxn2 Pacrg Actr1b Aloxe3 Eif4g2 Mindy1 Trdmt1 Msmo1 Habp4 Ints14 Cwf19l2 Tgfb3 Ybx3 Capn6 Pik3cb
Cdc20 Dusp1 Blzf1 Tbc1d2b Polr3g Ino80 Lactb2 Nsfl1c Nt5c3b Tmem168 Denr Chm Hal Yju2 Fam53a Zfp606 AU041133 Csnk2a1 Zdhhc4 C1qbp Hjurp Zfp414 Spata7 Cdkl3 Klhdc8a
Fktn Sem1 Ssmem1 Tbc1d1 Higd1a Znrd2 Bcar3 Marchf6 Gm43517 Bst1 Chst11 Pir Map2k3 Gtf2h2 Gsk3b Ppp2r3a Trmt6 Trappc14 Sec24b Trim8 Tmem9b Eaf1 Hnrnpa0 Trp53rkb Mrpl48
Snrnp35 Plekhb1 Paox Bora Hivep2 Slc41a3 Dusp13 Limd2 Flrt2 Cox6c Bud13 Rdm1 Anp32a Nfyb Xpr1 Usp35 Gstm1 Tomm20 Rcbtb1 Tmco1 Anks3 Kdm3a Gtf2f1 Pign Mprip
Ripor1 Mapk8ip3 Cdk5rap3 Ncapg Mcmbp Prickle4 Cyb561 Nars1 Faf2 Matr3 Ddah2 Gatd1 Eif4b Cables2 Carmil1 Ccdc134 2200002D01Rik Nmral1 Snx14 Tmem69 Pdlim2 Ranbp6 Vps13b Coq6 Tm2d1
Zng1 Zfp667 Fggy Col1a1 Syt17 Etv4 Pxmp2 Mark3 Cln6 Rcc1 Tmt1a Zdhhc20 Ube2d3 Smpd2 Dlc1 Son Map2k2 Phka1 Selenok Rab28 Cstf3 Col6a1 Rasal2 Ablim1 Tmem218
Ssc5d Mthfsd Acot13 Plec Wdr59 Pdhb Emc8 Bacc1 Abca17 Mrpl40 Ipo11 Dlg1 Hilpda Kdm4a Zfp467 Cyth3 Bin3 Aldh4a1 Ppp2r1a Rpl6 Phrf1 Hps4 Ppp2r1b Mn1 Sptlc2
Tbc1d31 Amer1 Sbk1 Tctn3 Rdh10 Slc25a27 Ndufb8 Trappc11 Abtb1 Crnkl1 Ythdc1 Etfdh Ywhaq Plxnb1 Trmt13 Slc22a23 Slc4a4 Pigv Trit1 Eef1b2 Zfp367 Rwdd1 Tmem39b Lypla1 Tacc1
Glrx5 Vps50 Lpin2 Wdr75 Ufsp2 Sox12 Calhm2 Dzip3 Iws1 Pou2af3 Prdm2 Adprh Mycbp2 Rabggta Ccni Nup50 Myo10 Slit2 Cln8 Dxo Cgas Rtcb Ahcyl1 Sik2 Ccnk
Abcf1 Ext2 Zfp865 Pdlim7 Arsg Parp11 Pdp2 Smim14 Hint3 Zswim4 Mfge8 Emx2 Tubb4b Id4 Erich1 Cdc50a Cd2ap Tpm4 Fbxo38 Pif1 Mroh1 Opcml Atp5po Ybx1 Sh3bp5
Sigmar1 Lca5 Dync2h1 Limd1 Tmcc3 Ift25 Lrig1 Ppm1b Golt1b Metap1d Nipa2 Naa30 Hddc2
